microRNA set: central nervous system myelination
Species: Homo sapiens
Database: miEAA, miRPathDB GO Biological process mature

microRNAs (2):
- hsa-miR-205-5p
- hsa-miR-152-3p
